Pathway: calcium/calmodulin dependent kinase 2 signaling pathway
Species: Homo sapiens
Database: Rat Genome Database Pathway Ontology annotations
Description: Calcium/calmodulin dependent kinase 2 (CAMK2) signaling plays important roles in excitation-contraction coupling in the heart and long-term potentiation (LPT) and memory in the brain.
Identifier: PW:0001185
Synonyms: CAMKII signaling pathway
Parent terms: is a calcium/calmodulin dependent kinase signaling pathway
Evidence codes: TAS traceable author statement

Genes annotated directly (28):
- CACNA1C (calcium voltage-gated channel subunit alpha1 C): TAS PMID:23091085
- CACNB2 (calcium voltage-gated channel auxiliary subunit beta 2): TAS PMID:23091085
- CACNG2 (calcium voltage-gated channel auxiliary subunit gamma 2): TAS PMID:22334212
- CALM1 (calmodulin 1): TAS PMID:22717267; TAS PMID:23091085
- CALM2 (calmodulin 2): TAS PMID:22717267; TAS PMID:23091085
- CALM3 (calmodulin 3): TAS PMID:22717267; TAS PMID:23091085
- CAMK2A (calcium/calmodulin dependent protein kinase II alpha): TAS PMID:22334212; TAS PMID:22717267
- CAMK2B (calcium/calmodulin dependent protein kinase II beta): TAS PMID:22334212; TAS PMID:22717267
- CAMK2D (calcium/calmodulin dependent protein kinase II delta): TAS PMID:22717267; TAS PMID:23091085
- CAMK2G (calcium/calmodulin dependent protein kinase II gamma): TAS PMID:22717267
- CAMK2N1 (calcium/calmodulin dependent protein kinase II inhibitor 1): TAS PMID:21070840; TAS PMID:21301225
- CAMK2N2 (calcium/calmodulin dependent protein kinase II inhibitor 2): TAS PMID:21070840; TAS PMID:21301225
- DLG1 (discs large MAGUK scaffold protein 1): TAS PMID:22717267
- GRIA1 (glutamate ionotropic receptor AMPA type subunit 1): TAS PMID:22334212
- GRIN1 (glutamate ionotropic receptor NMDA type subunit 1): TAS PMID:22717267
- GRIN2A (glutamate ionotropic receptor NMDA type subunit 2A): TAS PMID:22717267
- GRIN2B (glutamate ionotropic receptor NMDA type subunit 2B): TAS PMID:22334212; TAS PMID:22717267
- HDAC4 (histone deacetylase 4): TAS PMID:21255680
- HDAC5 (histone deacetylase 5): TAS PMID:21255680
- LRRC7 (leucine rich repeat containing 7): TAS PMID:22717267
- PLN (phospholamban): TAS PMID:23091085
- PPM1E (protein phosphatase, Mg2+/Mn2+ dependent 1E): TAS PMID:18454172
- PPM1F (protein phosphatase, Mg2+/Mn2+ dependent 1F): TAS PMID:18454172
- PPP1CC (protein phosphatase 1 catalytic subunit gamma): TAS PMID:18454172
- PPP2CA (protein phosphatase 2 catalytic subunit alpha): TAS PMID:18454172
- RYR2 (ryanodine receptor 2): TAS PMID:23091085
- SCN5A (sodium voltage-gated channel alpha subunit 5): TAS PMID:23091085
- SYNGAP1 (synaptic Ras GTPase activating protein 1): TAS PMID:22717267
